microRNA set: nucleus localization (GO:0051647)
Species: Homo sapiens
Database: miEAA, GO Annotations indirect mature

microRNAs (21):
- hsa-let-7c-5p
- hsa-miR-100-5p
- hsa-miR-101-3p
- hsa-miR-125a-5p
- hsa-miR-128-3p
- hsa-miR-144-3p
- hsa-miR-16-5p
- hsa-miR-181b-5p
- hsa-miR-193a-5p
- hsa-miR-196b-5p
- hsa-miR-199a-3p
- hsa-miR-218-5p
- hsa-miR-224-5p
- hsa-miR-3188
- hsa-miR-373-3p
- hsa-miR-496
- hsa-miR-497-5p
- hsa-miR-520c-3p
- hsa-miR-744-5p
- hsa-miR-99a-5p
- hsa-miR-99b-5p
